Organism: Homo sapiens
Source: Harmonizome dataset GO Biological Process Annotations
Set type: biological process
Association: gene-biological process associations from curated gene annotations
Measurement: association by literature curation

Genes (39):
- ADRB1 (adrenoceptor beta 1)
- ADRB2 (adrenoceptor beta 2)
- ADRB3 (adrenoceptor beta 3)
- AMELX (amelogenin X-linked)
- ARRDC3 (arrestin domain containing 3)
- BMP4 (bone morphogenetic protein 4)
- BMP8A (bone morphogenetic protein 8a)
- CCL2 (C-C motif chemokine ligand 2)
- CCN2 (cellular communication network factor 2)
- CIITA (class II major histocompatibility complex transactivator)
- CLIC5 (CLIC family member 5)
- CST3 (cystatin C)
- ENG (endoglin)
- F2 (coagulation factor II, thrombin)
- F2R (coagulation factor II thrombin receptor)
- FAP (fibroblast activation protein alpha)
- HDAC2 (histone deacetylase 2)
- IHH (Indian hedgehog signaling molecule)
- IL6 (interleukin 6)
- ITGA2 (integrin subunit alpha 2)
- ITGB1 (integrin subunit beta 1)
- MC4R (melanocortin 4 receptor)
- MFAP4 (microfibril associated protein 4)
- MKX (mohawk homeobox)
- OMA1 (OMA1 zinc metallopeptidase)
- PDGFRB (platelet derived growth factor receptor beta)
- PPARD (peroxisome proliferator activated receptor delta)
- PPARG (peroxisome proliferator activated receptor gamma)
- RETN (resistin)
- RGCC (regulator of cell cycle)
- SCX (scleraxis bHLH transcription factor)
- SERPINB7 (serpin family B member 7)
- SERPINF2 (serpin family F member 2)
- SUCO (SUN domain containing ossification factor)
- TGFB1 (transforming growth factor beta 1)
- TGFB3 (transforming growth factor beta 3)
- UCN (urocortin)
- UTS2 (urotensin 2)
- WNT4 (Wnt family member 4)

Gene set: regulation of multicellular organismal metabolic process
Any process that modulates the frequency, rate or extent of chemical reactions and pathways in multicellular organisms that occur at the tissue, organ, or organismal level. (Gene Ontology, GO_0044246)
Link: http://amigo.geneontology.org/amigo/term/GO:0044246
